# BACH1 H1HESC HG19

Organism: Homo sapiens
Source: ChEA3, ENCODE ChIP-seq library
Content: genes bound by the factor in one ENCODE ChIP-seq experiment

Putative targets (1820):
AANAT, AASDH, AATF, ABCA1, ABCA5, ABCC4, ABCF3, ABCG2, ABHD12B, ABHD13, ABHD17B, ABI2, ABR, ABT1, ACAD10, ACBD3, ACCS, ACER3, ACKR3, ACRBP, ADAM12, ADAMTS15, ADAMTS17, ADAMTS18, ADAMTSL5,
ADAT1, ADCK2, ADCYAP1R1, ADPRH, ADPRS, ADSS2, AFAP1L1, AFF1, AFTPH, AHCY, AIFM1, AJUBA, AKAP9, AKR1A1, AKR7A2, AKR7A3, AKT3, ALAD, ALCAM, ALDH18A1, ALDH1B1, ALG1, ALG13, ALG8, ALKBH1,
ALKBH2, ALKBH4, ALOX15, ALOXE3, ALX4, AMDHD2, AMER2, AMER3, AMFR, AMN1, AMPD2, AMZ2, ANAPC10, ANAPC4, ANGEL2, ANGPT1, ANKDD1A, ANKEF1, ANKRD13C, ANKRD13C-DT, ANKRD18DP, ANKRD26, ANKRD44, ANKS3, ANKS6,
ANO5, ANO6, ANP32B, ANTXR1, ANXA2P2, ANXA5, AP1M1, AP2A2, AP4B1, APBB1, APBB3, API5, APOBEC3A, APTX, AQR, ARB2A, ARFGAP3, ARFGEF1, ARFIP1, ARFIP2, ARHGAP18, ARHGAP20, ARHGAP4, ARHGEF17, ARHGEF37,
ARHGEF9, ARID3A, ARL4D, ARL5B, ARMC10, ARMC2, ARMC9, ARPC2, ART5, ASAH2B, ASB1, ASF1A, ASH2L, ASNSD1, ASPSCR1, ASTE1, ATAD5, ATF7IP2, ATG7, ATL3, ATN1, ATP2B4, ATP5F1C, ATP5PD, ATP5PF,
ATP6V0B, ATPSCKMT, ATR, ATRN, ATXN7, AURKB, AUTS2, AZIN2, B4GALNT1, BACH2, BAG4, BAK1, BATF2, BBS10, BBS2, BBS7, BCAS4, BCL2L1, BCL9L, BCRP2, BCS1L, BDH2, BDNF-AS, BECN1, BET1L,
BEX1, BHMT, BICC1, BIRC3, BIRC5, BLOC1S6, BLZF1, BNIP1, BNIP2, BOC, BOK-AS1, BOLL, BORCS5, BORCS8, BORCS8-MEF2B, BRF2, BRMS1, BTBD1, BTBD17, BTBD3, BTC, BTF3, BTG2, C1QL2, C1QL4,
C1QTNF1, C1QTNF2, C1RL, C1S, CA14, CA5B, CABIN1, CACNA2D1, CADPS, CADPS2, CALML4, CAMK1, CAMKMT, CAMLG, CANX, CAPN7, CAPRIN1, CASR, CASTOR3P, CBLL1, CBR1, CBX8, CC2D1A, CCAR2, CCDC12,
CCDC126, CCDC127, CCDC138, CCDC150, CCDC159, CCDC169, CCDC169-SOHLH2, CCDC18, CCDC180, CCDC28B, CCDC57, CCDC62, CCDC63, CCDC77, CCDC88A, CCDC9, CCNA1, CCNE1, CCNJ, CCNT1, CCNT2, CCT7, CD300A, CD300LG, CD8A,
CDC123, CDC14B, CDC20B, CDC26, CDC42, CDC42EP2, CDC42SE1, CDC42SE2, CDC5L, CDC73, CDCA5, CDH1, CDH10, CDH11, CDH2, CDK14, CDK7, CDKN2C, CDX2, CEBPG, CEBPZ, CENPC, CENPL, CEP112, CEP131,
CEP170, CEP83, CEP85, CEP89, CEP95, CERS2, CERS5, CERT1, CES2, CES3, CFAP251, CFAP53, CFAP65, CFAP73, CFL1P1, CFL2, CGGBP1, CHAC2, CHAF1B, CHCHD1, CHCHD3, CHCHD6, CHD1L, CHD4, CHIC2,
CHM, CHMP2B, CHN1, CHRNB4, CHSY3, CIAPIN1, CIMAP1C, CIPC, CKAP2L, CLDN4, CLDN6, CLDN7, CLDN9, CLEC16A, CLGN, CLN5, CLOCK, CMC1, CMTM3, CNDP2, CNIH4, CNKSR3, CNOT10, CNPY1, CNTN5,
COA3, COA4, COASY, COIL, COL15A1, COL19A1, COL21A1, COL23A1, COL25A1, COMMD3, COMMD3-BMI1, COQ4, COQ9, CORO1B, COX10, COX11, COX18, COX8A, CPAP, CPE, CPLX3, CPNE8, CPPED1, CREB3, CREG2,
CRISPLD1, CRTAC1, CRTC1, CRY1, CRYBG1, CSE1L, CSMD3, CSPG4, CSTB, CSTF1, CTDP1, CTDSPL2, CTNNA1, CTPS1, CTR9, CTSH, CTSO, CTU2, CXCL2, CXCL3, CYB561D1, CYB561D2, CYB5R4, CYP1B1, CYRIB,
CYTOR, DAAM2, DAB2, DAGLA, DANCR, DARS2, DCAF1, DCAF10, DCAF16, DCAF8, DCBLD2, DCDC1, DCP1A, DCTD, DDHD1, DDHD2, DDX19A, DDX19B, DDX59, DDX6, DEDD2, DEF6, DENND5A, DEPDC7, DGAT1,
DGUOK, DHCR24, DHCR7, DHDDS, DHRS4L2, DICER1-AS1, DIDO1, DIMT1, DIRAS2, DKKL1, DLEC1, DLG4, DLL4, DMAC2, DMAP1, DNAAF5, DNAI2, DNAJB5, DNAJB9, DNAJC18, DNAJC24, DNAJC27, DNAJC27-AS1, DNAJC30, DNAJC7,
DNAJC8, DNASE2, DNMT3A, DNMT3B, DNTTIP1, DOCK2, DPEP3, DPH6, DPP7, DPY19L1, DPY19L2P4, DPY19L3, DPY30, DPYSL3, DPYSL5, DRC1, DRC12, DRC8, DRC9, DRG1, DRG2, DSTYK, DTNBP1, DTWD1, DTWD2,
DUOXA2, DUS1L, DUS2, DUSP11, DUSP12, DUSP18, DUSP23, DUSP5, DYDC1, DYNC1H1, DYNC1I1, DYNC1LI1, DYNC2I2, DYNLRB1, DYRK3, EAF1, EAF2, ECI1, EDC4, EEF1A2, EFHC1, EFNA4, EFS, EGF, EGR4,
EHD3, EHD4, EIF2A, EIF2AK1, EIF2D, EIF3G, EIF3J, EIF3K, EIF4B, EIF6, EIPR1, ELF3, ELFN2, ELOA, ELOF1, ELOVL7, EMC4, EME2, EMG1, EML5, EMX2OS, ENAH, ENDOG, ENOPH1, ENOSF1,
ENPP5, ENTPD4, ENY2, EOMES, EPB41L3, EPB41L5, EPCAM, EPHA10, ERBB4, ERBIN, ERCC3, ERCC6L, EREG, ERG, ERGIC1, ERGIC3, ERICH6B, ESCO2, ESF1, ESR2, ESRP2, ETV3, ETV3L, EVI5, EVX1,
EXD2, EXO1, EXOC7, EXOSC10, EXOSC3, EXOSC4, EXOSC6, EXTL2, EYA3, F2RL2, FABP3, FAHD1, FAHD2A, FAM110B, FAM111A, FAM117B, FAM131C, FAM151B, FAM162A, FAM76B, FAM89A, FANCI, FARSA, FASTKD5, FBLN5,
FBN1, FBP1, FBXL13, FBXL16, FBXL21P, FBXO21, FBXO27, FBXO34, FBXO4, FBXO40, FBXO46, FBXO48, FBXW5, FBXW8, FCHSD2, FCSK, FDPS, FECH, FEM1B, FEV, FGF9, FGGY, FIBP, FIS1, FIZ1,
FKBP10, FLNB, FLT3, FLVCR1, FOS, FOSB, FOXA1, FOXL2, FOXN4, FRG1, FSIP1, FTCDNL1, FTL, FTO, FTSJ1, FUT4, FZD2, FZD3, FZD9, GAD1, GADD45GIP1, GALE, GALNT4, GATAD2A, GATD1,
GBP6, GCC1, GCHFR, GCNT2, GEM, GEMIN5, GFUS, GGA1, GGA2, GGACT, GGCT, GHR, GIN1, GIT2, GJA3, GJC1, GLCCI1, GLRB, GNB1, GNB1L, GNG4, GNPDA1, GNRHR2, GPALPP1, GPATCH8,
GPCPD1, GPN2, GPN3, GPR135, GPR158, GPR39, GPR63, GPR78, GPR83, GPRC5A, GPX2, GPX3, GRB2, GRIA2, GRIK4, GRIN2A, GRIN2C, GRIN3A, GRSF1, GSDMD, GSPT1, GSR, GSTA4, GSTM2, GSX1,
GTF2A1, GTF2F1, GTF2H1, GTF3A, GTF3C6, GTPBP3, GTPBP4, GUCY2C, GUF1, GUK1, GULP1, GYG2, H3C8, H4C1, HABP4, HACD4, HACL2, HAGH, HAP1, HAPLN3, HARS2, HASPIN, HAX1, HCG25, HDAC10,
HDLBP, HEBP2, HECA, HELB, HELT, HERC1, HES1, HHIP, HIBADH, HILPDA, HINT2, HIVEP2, HMOX1, HMSD, HMX2, HNRNPA1L2, HNRNPUL1, HOXD13, HPS3, HPS4, HPS5, HPSE, HSCB, HSD17B14, HSDL2,
HSPE1, HSPE1-MOB4, HTR1B, HTR1E, HUS1, HYI, IARS1, ICE2, IFT46, IFT56, IFT70A, IKZF3, IKZF4, IL10RB, IL11RA, ILK, IMP4, IMPDH2, INAFM1, ING5, INHA, INKA2, INO80B, INO80B-WBP1, INO80C,
INO80E, INTS5, INVS, IPPK, IQCC, IQSEC2, IRAK3, IRF2BPL, IRF9, ISG20, ISL1, ITGA10, ITPRIPL1, JADE2, JDP2, JMY, KAT5, KAT6B, KAT8, KATNA1, KATNAL1, KAZALD1, KBTBD3, KBTBD6, KCNA3,
KCNA4, KCNB2, KCND3, KCNK10, KCNK15, KCTD11, KCTD18, KCTD8, KDM1A, KDM5B, KIAA0319, KIAA1143, KIAA1191, KIAA1586, KIF15, KIF16B, KIN, KLHDC1, KLHL17, KLHL26, KPNA2, KPNB1, KRABD4, KRT19, KRT8,
KRTCAP2, KYAT3, L2HGDH, L3MBTL4, LAMC1, LAMC3, LANCL3, LAPTM4A, LARS1, LATS2, LBX2, LDHA, LDHAL6A, LDLR, LDLRAP1, LENG9, LHFPL1, LHX2, LHX3, LIAS, LIG4, LIMA1, LIMK2, LIN52, LIN54,
LIN7A, LIN7C, LINC00115, LINC00240, LINC00471, LINC00954, LINC01816, LIPT1, LLPH, LMBRD2, LMO1, LMTK2, LOH12CR2, LOXL1, LPAR1, LPAR3, LRR1, LRRC1, LRRC24, LRRC28, LRRC32, LRRC4, LRRC40, LRRC8B, LRWD1,
LSM7, LSS, LTBP1, LTK, LUZP6, LYN, LYPLAL1, LYVE1, LZTR1, MACROD2, MAGEH1, MAN1A1, MANBA, MANEAL, MANSC1, MAP2, MAP2K1, MAP2K5, MAP3K14, MAP3K8, MAP4, MAP7, MAP7D2, MAPK3, MAPK6,
MAPK8IP1, MAPKAP1, MAPT, MARCHF8, MAST2, MATK, MATN3, MATN4, MAVS, MBOAT1, MC1R, MCCC2, MCM2, MCM4, MCM5, MCOLN2, MDH1, MDH2, MDK, MEA1, MED16, MED25, MED31, MED4, MELTF,
MESTIT1, MET, METTL15, METTL6, METTL8, MEX3C, MFGE8, MFSD1, MFSD11, MFSD12, MGA, MGAT2, MGST1, MICAL3, MICALL1, MICOS10, MIEF1, MILIP, MINAR1, MINDY1, MINK1, MINPP1, MIPEP, MIR124-1, MIR1298,
MIR132, MIR1469, MIR152, MIR1539, MIR182, MIR210HG, MIR22, MIR2277, MIR3188, MIR31HG, MIR3936HG, MIR4435-1, MIR4435-2, MIR4515, MIR4522, MIR4787, MIS12, MIS18BP1, MIX23, MKLN1, MKRN1, MKX, MLLT11, MMP13, MMS22L,
MNX1-AS1, MOB3A, MON1A, MPC2, MRC2, MRE11, MRM3, MRPL28, MRPL38, MRPL39, MRPL45, MRPL45P2, MRPL52, MRPL54, MRPS17, MRPS18A, MRPS24, MRPS25, MRPS26, MRPS33, MRPS5, MRPS7, MRTFA, MSANTD4, MSX2,
MTCH2, MTERF2, MTF2, MTFR1L, MTHFD1, MTHFD2, MTHFD2L, MTMR6, MTMR7, MTPN, MTRR, MTX2, MUS81, MVD, MXRA8, MYL9, MYOF, MYPOP, MZT1, N4BP2L1, NAA16, NABP2, NAMPT, NANS, NAP1L1,
NARS1, NCAM1, NCAPD2, NCBP2, NCOA3, NDUFA11, NDUFA13, NDUFA7, NDUFB1, NDUFB4, NDUFB6, NDUFS6, NECAB1, NEDD4, NEFM, NEIL3, NEK11, NELFA, NES, NEUROD1, NEXMIF, NFAT5, NFIL3, NFS1, NGLY1,
NHLRC1, NHSL1, NKX2-6, NLE1, NME1, NME1-NME2, NME6, NME7, NMRK2, NMU, NMUR1, NOL10, NOL8, NOL9, NOLC1, NOMO3, NOTCH1, NOTCH2NLA, NPHP4, NPHS2, NPM1, NPM2, NPTX2, NPY, NQO1,
NR2F6, NR4A2, NR4A3, NRAS, NRF1, NRK, NSA2, NSDHL, NSMCE1, NSMCE4A, NSUN6, NT5M, NTRK2, NUB1, NUBP2, NUFIP1, NUP133, NUP210L, NUP43, NUP93, NUSAP1, NXN, NXPH2, OAF, OAS3,
OCIAD2, ODAD1, OGFRL1, OGT, OIP5, ONECUT1, OPA1, OPA3, ORAI2, ORC5, ORC6, ORMDL1, OSBP, OSGIN1, OSR2, OST4, OTUB2, OTUD7B, OVOL2, OXGR1, OXSM, OXSR1, P4HTM, PABIR2, PABPC1L,
PABPC4, PACSIN3, PADI2, PADI4, PAFAH1B3, PAFAH2, PAG1, PAM, PANX1, PAPSS1, PAQR5, PAQR8, PARK7, PARN, PARP1, PARP11, PARS2, PAX3, PAX7, PAXBP1, PBRM1, PCDH7, PCDHB5, PCED1A, PCLO,
PCM1, PCSK5, PCYT1A, PDCD11, PDCD6IP, PDE4A, PDE5A, PDF, PDGFD, PDHA1, PDHB, PDK3, PDP1, PDS5A, PDSS1, PEBP1, PELO, PEX10, PGBD4, PHAX, PHB2, PHETA1, PHF6, PHYH, PHYKPL,
PI4K2A, PIDD1, PIEZO1, PIGM, PIGX, PIGY, PIK3R2, PILRB, PIM3, PKHD1L1, PKIB, PKIG, PKM, PLA2R1, PLAAT5, PLCE1, PLCXD2, PLEKHA8P1, PLEKHF2, PLEKHH1, PLPP1, PLPP3, PLS1, PLXNC1, PMVK,
PNPLA5, PNPLA7, PNRC1, POC5, POFUT1, POFUT3, POLA2, POLD1, POLE2, POLE3, POLE4, POLI, POLR1E, POLR2D, POLR2F, POLR2G, POLR2J3, POLR2M, POM121, POMC, POMT1, POP4, POR, PPA2, PPIC,
PPIF, PPIG, PPIH, PPM1F, PPM1M, PPME1, PPOX, PPP1CC, PPP1R14A, PPP1R3E, PPP1R8, PPP1R9A, PPP2R3B, PRC1, PRCP, PRDM10-DT, PRDM14, PRDM5, PRDM6, PRDX4, PRELID3A, PRELP, PREPL, PRKAB1, PRKAR1A,
PRKCSH, PRKDC, PROM1, PRORSD1P, PRPF39, PRPF4, PRR14, PRR14L, PRR18, PRSS50, PRUNE2, PSEN2, PSENEN, PSMA3, PSMA5, PSMA6, PSMB1, PSMB4, PSMC1, PSMD2, PSMD4, PSME1, PSMG3, PSMG3-AS1, PSPH,
PSTPIP2, PTCH1, PTER, PTF1A, PTGDR, PTGDS, PTGER3, PTGES, PTGFR, PTGR1, PTGR2, PTH2R, PTPMT1, PTPN3, PTPN9, PTPRM, PTRH2, PTTG1, PUM3, PUS7L, PUSL1, PWP1, PWP2, PXK, PXMP4,
PXT1, PYCR3, PYY, QDPR, QRFPR, QRSL1, QTMAN, RAB11B, RAB14, RAB18, RAB1A, RAB33A, RAB33B, RAB36, RAB39A, RAB39B, RAB3C, RAB42, RAB4A, RAB5A, RAB6C, RABEPK, RABGGTA, RABGGTB, RABIF,
RAD18, RAD21-AS1, RAD51D, RALYL, RAMP1, RANBP1, RANBP2, RAP1GDS1, RAPGEF3, RAPGEF6, RARRES1, RASA1, RASSF6, RB1CC1, RBL1, RBM14, RBM14-RBM4, RBM22, RBM39, RBM7, RBMS1, RBMXL1, RBPJ, RBPMS, RBX1,
RCAN3, RCAN3AS, RCBTB2, RCN1, RDH10, REL-DT, RELA, REPIN1, RERE, REV1, RFC5, RFNG, RGS19, RGS22, RGS7, RHOC, RHOV, RHPN1, RIBC2, RIDA, RILPL2, RIN1, RIOK1, RIT1, RMI1,
RNASEH2A, RNF122, RNF130, RNF135, RNF144A, RNF144B, RNF149, RNF166, RNF168, RNF182, RNF2, RNF212, RNF220, RNF39, RNF44, RNF5P1, RNGTT, RNMT, RNPS1, RPA2, RPL15, RPL22L1, RPL26L1, RPL28, RPL34,
RPL9, RPLP0, RPP14, RPRD1B, RPS10, RPS10-NUDT3, RPS15, RPS17, RPS19, RPS20, RPS24, RPS3A, RPS9, RPSAP52, RPUSD2, RRP7BP, RRP8, RSBN1, RSF1, RSL1D1, RTCA, RTN4RL2, RUBCNL, RUSC1, RUSC1-AS1,
RUVBL1, RWDD3, RWDD4, S100A10, S100A6, SACK1G, SAFB, SAFB2, SAMD12, SANBR, SAR1B, SARAF, SC5D, SCAND3, SCARB2, SCARNA2, SCD5, SCNM1, SCO1, SCYL3, SDF2, SDHA, SDHB, SDR39U1, SDSL,
SEC13, SEC22A, SEC24C, SELENOK, SELENOO, SEMA3B, SEMA4F, SEPSECS, SERPINI1, SERTM1, SFT2D1, SFXN2, SGO2, SGPL1, SGSM3, SH3BGR, SH3GLB1, SH3YL1, SHH, SHQ1, SIRT6, SIT1, SKA3, SKP2, SLC10A4,
SLC12A5, SLC12A7, SLC16A5, SLC17A9, SLC18A3, SLC19A1, SLC22A17, SLC25A16, SLC25A22, SLC25A38, SLC25A4, SLC25A40, SLC26A10P, SLC26A4, SLC26A8, SLC27A1, SLC29A1, SLC29A2, SLC2A12, SLC30A5, SLC35B3, SLC35E2B, SLC35E3, SLC37A3, SLC38A4,
SLC38A7, SLC39A14, SLC39A3, SLC39A8, SLC43A1, SLC45A3, SLC46A3, SLC60A2, SLC66A1, SLC6A9, SLC75A1, SLC7A1, SLC7A11, SLC7A6, SLC8A3, SLC9A7P1, SLC9A8, SLCO4C1, SMARCA1, SMC1B, SMOC1, SMPDL3B, SMTN, SNAI3, SNHG6,
SNHG8, SNORA17A, SNRPA1, SNX10, SNX3, SNX31, SNX32, SOAT1, SOX14, SP3, SPAG16, SPATA20, SPATA24, SPATA2L, SPATA41, SPCS1, SPHK1, SPIN1, SPOCK1, SPPL2B, SPRY1, SPRY4, SPSB4, SPTA1, SPTLC2,
SRF, SRPK1, SRRD, SRRM1, SRRM3, SRSF11, SRSF4, SRSF9, SS18L2, SSBP1, SSBP2, ST3GAL4, ST7-AS1, ST8SIA3, STAC, STAG3L4, STAM2, STAMBP, STARD10, STAT2, STEAP1B, STEAP2, STIL, STK32A, STK4,
STOML1, STRIP1, STX18, STX18-AS1, STX3, STXBP4, STYX, STYXL1, SUCLG1, SUGT1P3, SUPT3H, SURF6, SUSD3, SVOP, SWSAP1, SYCE2, SYNCRIP, SYNPR, SYP, SYT3, SYTL1, TAC1, TADA1, TAF10, TAF1C,
TAF1D, TANC1, TANK, TASOR, TBC1D15, TBC1D22A, TBC1D5, TBCA, TBKBP1, TBL3, TBX1, TCEA1, TCEAL9, TCEANC, TCF15, TCF24, TCHP, TDG, TDRD10, TEFM, TENT4A, TERF2, TEX10, TFAM, TFAP2A,
TFDP1, TFDP2, TFIP11, TGFBR2, THAP11, THAP5, THAP7-AS1, THAP9, THOC2, THSD1P1, THY1, TIAL1, TIAM1, TICAM1, TIFA, TIMCC, TIMM10B, TIMM44, TIPARP, TIPARP-AS1, TIPIN, TJAP1, TK1, TLCD1, TLCD3A,
TLE3, TLL2, TLN1, TLR5, TM2D1, TMC6, TMED2, TMED3, TMED5, TMED7, TMED7-TICAM2, TMED8, TMEFF1, TMEM106C, TMEM135, TMEM147, TMEM14A, TMEM14B, TMEM14C, TMEM170A, TMEM179, TMEM181, TMEM215, TMEM242, TMEM255B,
TMEM35B, TMEM38B, TMEM41B, TMEM44, TMEM97, TMT1B, TMTC2, TNFRSF12A, TNFRSF25, TNPO1, TOMM34, TOMM40L, TOP2B, TOP3B, TOX4, TP53I11, TP53INP2, TPD52L2, TPK1, TPP2, TRAF6, TRAFD1, TRAPPC5, TRIM24, TRIM25,
TRIM54, TRIM59, TRIP4, TRIP6, TRPC4, TRPM7, TSC1, TSC22D4, TSEN54, TSFM, TSG101, TSHZ2, TSLIG3C, TSPAN4, TSSK3, TSTD2, TTC3, TTC31, TTC38, TTC9, TTI1, TTK, TTLL7, TTPA, TUBA1B,
TUBA4B, TUBA8, TUBG1, TUBGCP6, TULP1, TXNDC12, TXNL4A, TXNRD1, TYSND1, U2AF1, U2AF2, UBA2, UBA3, UBAP2L, UBE2E1, UBE2E2, UBE2K, UBE2L3, UBE2Q2P1, UBE2V2, UBL5, UBOX5, UBR4, UBR5, UBXN4,
UBXN7, UCHL3, UFSP2, ULK2, UMPS, UNC79, UPF2, UQCRC1, URB2, UROS, USP2, USP20, USP39, USP45, UTP11, UTP25, VAMP4, VAT1L, VCPKMT, VDAC3, VGLL2, VGLL3, VMP1, VPS26C, VPS4A,
VSNL1, VTRNA1-3, VWA5B1, WAPL, WARS2, WDPCP, WDR1, WDR24, WDR45, WDR45B, WDR55, WDR6, WDR87, WDR89, WFDC3, WIF1, WIPF2, WIPI2, WRAP73, WSCD2, XPC, XRCC6, YAE1, YBEY, YPEL5,
YTHDC1, YTHDF3, YWHAH, YWHAZ, ZBTB24, ZBTB26, ZBTB37, ZBTB47, ZC3H15, ZC3H3, ZC3H6, ZC4H2, ZCCHC9, ZDHHC24, ZDHHC4, ZDHHC8BP, ZFAND4, ZFHX2, ZFP36L1, ZFP37, ZFP41, ZFP42, ZFYVE9, ZKSCAN7, ZMAT4,
ZMYM5, ZMYND12, ZNF133, ZNF154, ZNF18, ZNF217, ZNF222, ZNF233, ZNF24, ZNF256, ZNF275, ZNF32, ZNF324, ZNF331, ZNF335, ZNF341, ZNF346, ZNF432, ZNF438, ZNF44, ZNF441, ZNF45, ZNF467, ZNF468, ZNF474,
ZNF500, ZNF501, ZNF510, ZNF527, ZNF529, ZNF543, ZNF544, ZNF554, ZNF559-ZNF177, ZNF568, ZNF573, ZNF584, ZNF589, ZNF593, ZNF594, ZNF597, ZNF611, ZNF614, ZNF621, ZNF630, ZNF655, ZNF660, ZNF671, ZNF677, ZNF688,
ZNF74, ZNF747, ZNF763, ZNF764, ZNF765, ZNF766, ZNF767P, ZNF780B, ZNF786, ZNF789, ZNF813, ZNF837, ZNF843, ZNF876P, ZNF878, ZNRF2P1, ZSCAN20, ZSCAN21, ZSCAN9, ZW10
